# nervous system disease

Organism: Homo sapiens
Source: Harmonizome dataset DISEASES Experimental Gene-Disease Association Evidence Scores
Set type: disease
Association: gene-disease associations by integrating evidence from experimental studies
Measurement: genetic association by data aggregation from genome-wide association and other genetic association studies

A disease of anatomical entity that is located_in the central nervous system or located_in the peripheral nervous system. (Human Disease Ontology, DOID_863)

Genes (866):
HTRA1, CFH, SKIC2, HLA-DRB1, NOTCH4, CELSR2, LINC02210, LRRK2, TNXB, MEIS1, LOXL1, DHX15, SAMD5, AIF1, MAP2K5, HLA-DQA2, PRNP, KNG1, HLA-DQA1, MS4A5, HLA-DOB, BAG6, HLA-B, LRRK1, TOX3,
POU5F1, TCF4, HLA-C, CADM2, MICB, MICA, BTBD9, KLF5, WNT3, MOBP, EHMT2, BST1, DAB2, BCAM, SNCA, TWIST1, MIPEP, ASPA, GPR149, ANXA6, DIPK2A, KIAA0825, ZNF285, CDKN2B, NAV3,
MTAP, IRF4, CFB, UNC13A, FOXO1, M6PR, TNFSF14, AHI1, BICC1, TPT1, CCDC62, COL8A1, MTOR, EIF2AK3, IL22RA2, FAM241A, APOC1, HMGA2, TRPM8, TNFRSF10A, IBTK, LAMA2, ZNF536, CARD10, RAB25,
RDH5, COL5A1, FNDC3B, PLEKHA7, LPAR1, LINC02692, ZFP36L1, HLA-DMA, HLA-A, IL12B, CD86, CYP26A1, TNFRSF1A, CAV1, DENND1A, HDAC9, CPQ, SLC16A8, BRD2, ATF6B, COL8A2, CYP24A1, TGFBR1, TJP1, BCL3,
MS4A4A, STX6, PTPRN2, CHRNG, METTL1, CDSN, PSORS1C1, HS6ST3, ADAMTS6, SHISA6, MEF2D, MCUB, SCML4, CHRND, RAD51B, MYO1D, FRMD4A, GAB2, MTHFD1L, GLT8D2, SP140, PBLD, SEMA3A, NELFE, CBLB,
GPR65, KIF1B, ADCY2, MCCC1, SLC30A7, TMEM248, ATOH7, STAT3, CR1, PTPRD, ZMAT4, CFI, SMAD3, EPHA1, CLU, ARID5B, IER3, ZFPM2, COL11A1, ZNF692, MAP3K19, PDGFRA, COL4A3, PICALM, EOMES,
PLPPR5, TGFBR2, LINGO1, CD6, NINJ2, VRK2, SORL1, PPP1R37, DHX16, SUSD2, ARHGAP22, CYP19A1, CEACAM16, ABCA7, CTIF, CD33, CHSY1, RASGRF1, GAK, FABP5, SRBD1, GLIS3, MALT1, VKORC1L1, KCNQ5,
PRDM16, HABP2, ZNF767P, MAPK1, DKKL1, PTPRR, RNASEL, GRIA4, PTPRK, TJP2, CETP, MOB3B, MYC, RNF135, NFE2L1, VEGFA, CD2AP, PLXDC2, GK2, C9orf72, KCNMB2, TRMT9B, C3, GAS7, C14orf39,
CLECL1, ADAMTSL1, CD8B, SRRM4, CAMSAP2, FRK, CHEK2, MERTK, DCLK1, MPV17L2, SLC15A2, BMP2, BATF, REST, COL10A1, FLI1, CACNA1D, WNT9A, RNF213, CIMAP1B, B3GLCT, PCCA, ZFHX3, MTMR7, TMCO1,
NT5DC1, KIFAP3, PRRT1, BCAS3, BCHE, PHACTR1, DENND3, ZNF292, IL2RA, CAMK1G, MLANA, TIAM1, SFRP4, TMEM175, SOX17, RORB, SCARA3, EDAR, EXTL2, NR3C2, BACH2, CHRM3, NPAS2, ZNF746, ASTN2,
PIP4P2, SUPT3H, PML, SLC50A1, RREB1, PCDH7, SREBF1, DNAJC1, DUSP10, RASSF9, RERE, UFL1, STMN2, SLCO1A2, ST3GAL3, ARL15, NUCKS1, CYP17A1, CTNNA3, DOCK1, PBDC1, RPS6KB1, ZWINT, PDE7A, CXCR4,
UPP2, GRIN2B, HYI, TNN, CD40, KCNMA1, SLC1A2, CD58, ZBTB46, EMC1, ZBTB18, PTGER4, MANBA, NECTIN2, APOC4, IRS1, MMRN1, MPHOSPH9, PRRC2A, TBKBP1, IL21, SLC41A1, SPPL2C, EPS15L1, RFX4,
MAPT, PCDH11X, EFNA5, KANSL1, CNDP2, CELF2, TXNRD2, CCDC82, ST8SIA4, TMC3, PLXNA2, OR5M3, TACC2, TYW1B, ACMSD, VAX2, DIPK1A, SRPK2, RFTN1, MYPN, RIT2, PLEK, RASGEF1A, UNC13C, F13A1,
MAST4, CXCR5, CENPV, EXOC1, BMS1, SELP, SOD2, MYSM1, SH3BGRL, ARL11, ELOVL4, LRP1B, PPP1R3B, SPTBN1, WDR1, ARID3A, TGFBR3, C6orf15, PLA2G12A, PCED1B, TAGAP, CLSTN2, CA8, FAM47E, USP11,
KCNS3, PSMB9, MBP, NCKAP5, BMP6, PRSS53, PPA2, CCR3, CLPTM1, DTWD2, USP31, IQGAP2, FSTL5, SH3GL2, DCHS2, FAM110D, MCHR2, RGS14, STOML1, DLEU1, UNC5C, SAE1, CDH5, MMP17, KIAA0513,
MXD3, QSER1, LPP, PRKCH, PRND, TAS1R2, AXIN1, ARAP2, SHB, RMI2, RBBP6, BOK, SATB2, RFC3, TCF7, STK36, SUMF1, CDH4, CADPS2, TMEM74, NRXN1, VSNL1, AK5, C1orf94, SPSB4,
CMAS, PPARGC1A, KLHL23, PSD3, CCNL1, MYNN, LAMA3, PRUNE2, DAPL1, IMPA2, LUZP2, EDIL3, RAD21L1, CRACD, CLEC16A, GLYATL3, WFDC2, CNKSR3, FGF10, SYK, PPY2P, SCN8A, RFPL3, TMEM47, C4orf36,
VEPH1, DSG1, TBC1D21, BIRC3, CTSB, MUC21, TRIM31, TRIM27, ALDH2, ITGA1, SLC2A13, CCDC134, ARHGEF10, TTLL7, ARHGEF2, GPC5, MPZL1, ATP8B4, RSPO2, APOE, ADCY9, PTPRG, LRRFIP2, ZNF433, VAV2,
BIN1, PHKA2, TOMM40, DNAH5, EPC2, ATP6V1C1, UBXN4, PVR, NDST4, MS4A6A, MMP12, ITPR2, STAP1, GCOM1, EFEMP1, PRAG1, SPRED2, DDAH1, MSX1, CSMD2, FARP1, SPTLC3, BMP3, STXBP6, NSF,
ATXN7L1, B4GALT6, MARCHF4, HACE1, RESF1, MBL2, CNTN5, FRY, SMPDL3B, DLK1, NFIB, PKNOX2, PALM2AKAP2, IL7R, EYS, ZNF326, RAB38, ACYP2, TSPAN8, SCAMP1, PLEKHG5, LEKR1, RPTOR, AMY1A, MYB,
ZNF221, MAMSTR, TMEM38B, TNRC6C, CSMD1, MPP7, CUEDC1, MROH8, SLC44A5, KANK1, RGS1, LMOD3, LINC01551, ZBP1, ZBTB38, DGKQ, RELN, MAML2, ASAP1, NCR2, MRGPRE, DLG2, PDZRN4, DNAH11, IFRD1,
SCPEP1, AEBP2, FOXF1, PTPN2, TMEM72, HS3ST5, TAC1, BHLHE40, SCFD2, SLC4A1AP, PTGES3, ZMIZ1, CNKSR1, PLXNA4, CHAF1B, NDFIP1, HLA-G, ADCY8, CDC42EP3, PARD3, DNAJB11, ADAMTS9, SLC45A3, HRK, RBMS3,
UST, INTS4, MSRA, RPL5, UNC13B, DMXL1, KCNB2, PTMAP5, MIR4315-2, RBFOX1, DNAH9, FHIT, SPTLC1, MAGI2, DPP6, STK39, ROS1, NUDCD1, ADGRL3, FOLH1B, ERI1, FRMD6, RORA, CUBN, GOLGA8B,
PRSS55, SLC18A1, GFPT2, ARID1B, TLE1, SLC25A36, PDE9A, RAP1A, INSR, IGSF5, IKZF1, PAK1, CDON, TSPYL4, USP15, ITGAL, SPEF2, UTP20, OCA2, AP1B1, LRAT, PTGFR, CLRN3, LINC00588, CFAP45,
OSCP1, FAS, GDA, PUM3, SLITRK3, SEMA4F, SLC24A3, BICD1, GRXCR1, PARP8, ULK2, CSNK1G3, STK24, TYR, SORCS1, TSHR, CARMIL1, GPM6B, ATXN1, GATA4, SELL, USP36, PPP3CA, MFAP3L, LMO7,
SLC8A3, DSG3, ELOVL5, STX2, TRIM2, DENND2A, WDR7, SCN1A, C9, VPS13B, MC4R, EGFL6, NXPH1, PRR23E, FMN2, FIRRM, C1GALT1, UGT1A3, NLRP11, RMP64, POU5F1B, SUCLG2, DKK2, CLPB, PDS5B,
LMNB1, CCNG1, PTPRF, PCSK5, SLC2A9, WIPF3, MYOF, TLL1, TIPARP, CTBP2, ZNF28, DIAPH3, CNOT2, PAK2, ZNF385D, DOK5, ITGA8, KLHDC7A, TASP1, KDM4A, ZFP64, GIMAP5, TRIM26, TRAF3, MIR29B2CHG,
ODAPH, CAND1, ZNF320, KCNE3, ROR1, RNF6, PRDM15, LINC00587, RCHY1, TNFAIP3, POLN, PCGF5, MAGI1, PHEX, COL13A1, CLVS1, NMRK2, MS4A4E, HIVEP2, PCNX1, POLR3B, BUD13, SPANXN3, FHDC1, ATP2B1,
COLGALT2, KCNK1, SUSD1, EIF2AK4, JARID2, PAX2, NRXN3, ERVFRD-1, KLHL27, IL12A, CHD4, MET, POSTN, TBATA, YWHAG, AXDND1, NUBPL, RPN2, MAP2K6, OTOG, S100A6, MEOX2, STAG2, CPAMD8, EMSY,
TNFSF4, MRE11, ATRIP, UCHL3, NWD2, ASB3, CREB5, FAM149A, EN1, TNR, CNTN4, DAB1, MRPL14, GFRA2, SHROOM3, COL27A1, WDR27, PEX14, IGF2R, ADGRG1, ARSB, SLC71A2, BCL11B, SLC17A2, SCAND3,
VIL1, ZIC5, MPRIP, BRINP3, OR52K3P, RUFY2, CPNE4, CPEB4, ME2, CAPN9, SCG5, HMGB1, FOXO3, ESRRG, SCN7A, EIF3H, MFHAS1, MGST3, ABCC4, ANKS1B, SEMA5A, LINC02872, RAB30, ETV6, AACS,
CTNND2, NME9, SEMA6A, LMO2, BASP1, SASH1, HDGFL1, SAMD12, SLC39A11, PROX1, ALDH18A1, KLHL29, IGLL1, SCN2A, SEC11C, CDH8, NT5C1A, PKHD1, MXI1, METTL15, POU2F3, SVIL, POPDC1-AS1, THSD7B, POPDC3,
TRAM1L1, THSD7A, STK11, DIP2C, KPNB1, SGCZ, CNTNAP4, MORN2, NMUR2, CLIC5, ATF6, NAV1, PHLPP2, RUNX1, SCAF11, VTI1A, PITPNC1, HAS2, BNC2, KCNIP1, SPMIP7, CTC1, GRAMD2B, USP53, MYH9,
INA, TCF12, SPAM1, AAK1, SLC35E1, ADRA1A, SLC28A1, PLA2G4A, RAD51AP2, NCAM1, EDN2, CYB5R5, MAL2, ACP5, KCNG2, SIX1, MBOAT2, AP3B1, RPL14P1, RBMS1, GABRG3, MIR99AHG, RNF114, SURF6, OPRD1,
CALR3, LIPC, GLI3, UTS2B, ABCA1, CNTNAP2, CRYBG1, POP1, ST6GAL2, FUT8, DISC1, MYT1L, OR9G1, CHL1, RASSF2, ADGRG6
